Organism: Homo sapiens
Source: Orphanet rare diseases and associated genes

Associated genes (1):
- TLL1 (tolloid like 1): disease-causing germline mutation(s), PMID:18830233

Disease: Atrial septal defect, ostium primum type
Identifier: ORPHA:99106
Parent terms: is a Interatrial communication
